Gene list: MP_ABNORMAL_HEART_RIGHT_VENTRICLE_SIZE
Species: Mus musculus
Database: MSigDB 2026.2.Mm, Mammalian Phenotype Ontology
Description: anomaly of the average size of the right ventricle compared to the average for a particular population
Exact source: MP:0010577

Members (78):
Vegfb, Nipbl, Robo1, Adam19, Hras, Ndufs6, Aplnr, Ndst1, Chrd, Sc5d, Hif3a, 5430431A17Rik, Cacna1c, Gaa, Hey2, Adamts6, Epo, Mmachc, Mylk3, Baz1b, Fbn1, Hmox1, Cav1, Tnnc1, Sirt1,
Pkd1, Slc6a4, Igf2r, Sod3, Ldb3, Adora2a, Cavin1, Sos1, Hhex, Erg, Fitm2, Sinhcaf, Klf3, Tmem67, Sema3a, Fgfr2, Foxj1, Nos3, Mmp21, Cela2a, Ift172, Ntf3, Gucy1a1, Dnah5, Vip,
Col1a1, Cntrl, Pdgfa, Slit2, Trappc10, Baiap2, Hand2, Atp13a3, Nek8, Has2, Cfc1, Hoxa1, Pitx2, Nppa, Dnah11, Ltbp4, Slit3, Phc1, Flna, Bmp4, Lrp2, Mapk7, Ppp3r1, Lox, S100a1,
Ada, Ap2b1, Abca1
